Organism: Homo sapiens
Source: ChEA3 tissue library, fibroblast
Content: genes co-expressed with the factor in samples of this tissue

Co-expressed genes (300):
HES7, SCAND3, SETP5, C19orf48P, C12orf57, SNHG32, GAB4, MEMO1P4, HNRNPLP2, NDUFS7, RP11-15H20.2, CDC5L, RABGGTB, NPM1P14, RP11-2G1.2, BANK1, ADGRF3, RP11-472F14.4, UBE2V1P4, AC134915.1, VCY, VCY1B, FRG2MP, RP11-419C19.3, HNRNPA1P12,
RP11-424E7.6, RP11-701H24.9, NAP1L1P2, NOP56, TAF1D, ALG1L1P, EIF4A2, HNRNPA1P73, RP11-618P17.4, CTC-518B2.8, RP11-39H3.1, CSKMT, RP11-5N11.1, UST, TPTE2P2, FCGR2A, BLTP3A, H2BC26, YBX2P1, NEK8, RPS12P15, POU2F3, PRR23B, H2BC8, TMEM107,
ADCY9, H2BC7, RP11-317B3.2, RBMX, PMS2P2, C1QTNF8, CHRNA6, CSAG2, HES3, RP11-433A19.2, RPL17P12, POU5F1P2, EIF4EBP2P3, WDR74, RPL23A, GNL3, H2BC6, SOX3, KBTBD13, SFXN5, RP11-540D14.8, H2BC12L, RAB19, ZNF280A, PRSS44P,
CA15P2, SCRT2, SCUBE2, LRFN2, USP17L10, OR7E10P, RPL23AP40, ZNRF2P3, OR1R1, RPL21, CCAR1, AC012314.19, SUZ12P1, ZNF66, HIGD1AP6, CDKL1, FSD2, AC091493.1, ZNF414, RPL7P9, CD3G, HINT3, CELF5, CCNL1, SLC25A48,
ZBTB32, AC016708.2, RP11-167P22.5, USF1, H2BC15, ZNF320, TMEM196, ZNF483, H4C16, LMO3, H2BC18, ZSWIM1, CTC-327F10.1, MOS, SFI1, ERBB3, LRRTM4, H3C8, ZNF638, ALG14, TRIM72, HS3ST1, RPS3AP46, STAG2, EMX2,
RSRC1, CACNA1A, AVPR1B, PPIL6, DPP6, DAW1, RAB12, SCUBE1, H2AC19, PIGX, OAZ3, DBP, HTATSF1P1, KXD1, H3C10, DOK2, HNRNPA1P54, GPR35, GCM1, CIAPIN1P, CFAP157, RP11-628J14.1, MDGA2, ANKRD13D, BPNT1,
NIFKP4, GDPGP1, SLC26A4, SIAE, BRAT1, MMACHC, GNPTAB, RP11-350G24.2, GPLD1, SERAC1, RP11-451G4.2, RPS4XP13, LYPD4, H4C15, ZC2HC1C, MAGED4, CACNA1D, SULT1A1, TNFSF13B, RP11-1348G14.6, SPPL2B, RP1-34B20.21, H2AC11, ZNF333, RAB2B,
CTD-2583A14.10, OR1P1, MTHFD2P1, H2BC21, RP11-216F5.1, RHD, HMGN1P14, SLC60A2P1, MS4A2, LIN52, TRO, METTL16, H2BC9, ABCB5, KCNMB4, PGBD4, SRY, SAMD13, DLX6, TRIML2, CELF4, KIN, H2AC17, MSX1, DRD3,
RP11-154D6.2, OSBPL10, HEPACAM, PHB2, DNASE1, ZNF891, FAM220CP, H2AC25, FRMD8P1, SIX3, C16orf54, H4C5, H4C2, ZMYM2, TIPE1, HNF1B, KCNJ15, KCNJ3, LRRC37A, LLNLF-187D8.1, ZBTB20, CICP3, ZNF268, RP11-44M6.3, MIGA1,
PRMT3, FGF4, OPRK1, ZNF546, KRT8P35, MPZL3, CNR2, LNP1, TRIM41, RANBP1, CTC-575C13.4, FERRY3, RBM14-RBM4, STK31, ZNF652, LRRC4C, H2AC21, TMEM45B, BTN3A2, SLC29A4, ATP8A2, YIPF4, IL1RAPL1, CEP152, ZNF354B,
RP4-809F18.1, INTS6, C9orf78, PROCA1, ADNP, RP11-259G18.2, CCNC, NCALD, SLCO1A2, DCLRE1C, CTD-2062F14.2, AMER3, PCDH17, NOP58, TRPM5, AC004386.4, HOOK2, KCNAB1, TNIP3, ZNF688, PCDHGB6, RP11-703I16.3, RPL17, SPATA4, MAPK9,
ZNG1E, PAQR5, LTB4R, FAM76A, HIF3A, RP11-356C4.6, RREB1, SUGP1, ZNF200, RSKR, ELAVL3, HES1, MIA2, EFR3B, SLITRK4, FOXP2, ZNF578, H2AC12, DPP9, TIMM50, UBTFL11, PIAS2, RP1-34L19.1, ITGAX, CACNA1E

Transcription factor: ZNF75A (zinc finger protein 75A)
